Organism: Mus musculus
Source: miEAA, GO Annotations indirect mature

microRNAs (47):
mmu-miR-466a-5p, mmu-miR-5114, mmu-miR-466e-5p, mmu-miR-466d-5p, mmu-miR-20a-5p, mmu-miR-3471, mmu-miR-1187, mmu-miR-150-5p, mmu-miR-122-5p, mmu-miR-1943-5p, mmu-miR-329-3p, mmu-miR-1194, mmu-miR-106a-5p, mmu-miR-190a-5p, mmu-miR-17-5p, mmu-miR-466p-5p, mmu-miR-24-3p, mmu-miR-381-3p, mmu-miR-1966-5p, mmu-miR-669d-5p, mmu-miR-466k, mmu-miR-5133, mmu-miR-466i-3p, mmu-miR-466l-5p, mmu-miR-3475-3p,
mmu-miR-34b-5p, mmu-miR-466f-3p, mmu-miR-297c-5p, mmu-miR-20b-5p, mmu-miR-3065-5p, mmu-miR-126a-3p, mmu-miR-362-3p, mmu-miR-17-3p, mmu-miR-15a-5p, mmu-miR-146a-5p, mmu-miR-3077-3p, mmu-miR-93-5p, mmu-miR-511-3p, mmu-miR-297b-5p, mmu-miR-499-5p, mmu-miR-539-3p, mmu-miR-29b-3p, mmu-miR-340-5p, mmu-miR-1198-5p, mmu-miR-297a-5p, mmu-miR-466i-5p, mmu-miR-16-5p

microRNA set: positive regulation of blood vessel endothelial cell proliferation involved in sprouting angiogenesis (GO:1903589)
